Organism: Homo sapiens
Source: Human Phenotype Ontology gene annotations

Genes with this phenotype in their diseases (1):
- ENO3 (enolase 3): Glycogen storage disease due to muscle beta-enolase deficiency (ORPHA:99849, obligate); glycogen storage disease due to muscle beta-enolase deficiency (OMIM:612932, 1/1)

Phenotype: Reduced muscle enolase activity
Diminished activity of the enzyme enolase in muscle tissue. The enzyme enolase catalyzes the interconversion of 2-phosphoglycerate and phosphoenolpyruvate. In adult human muscle, over 90% of enolase activity is accounted for by the beta-enolase subunit, the protein product of the ENO3 gene.
Identifier: HP:0034633
Synonyms: Muscle biopsy: beta-enolase activity low
Parent terms: is a Abnormal enzyme activity in muscle tissue
